Set: siah2
Species: Homo sapiens
Database: Harmonizome dataset GeneRIF Biological Term Annotations
Description: siah E3 ubiquitin protein ligase 2. This gene encodes a protein that is a member of the seven in absentia homolog (SIAH) family. The protein is an E3 ligase and is involved in ubiquitination and proteasome-mediated degradation of specific proteins. The activity of this ubiquitin ligase has been implicated in regulating cellular response to hypoxia. [provided by RefSeq, Jul 2008] (NCBI Entrez Gene Database, 6478)
Set type: biological term
Association: gene-biological term associations from literature-supported statements describing functions of genes
Measurement: association by literature curation

Genes (24):
AFF1 AR CEBPD EGLN3 FOXA2 HIF1A KEAP1 KMT2A NCOR1 NFE2L2 SH3RF1 SIAH1 SIAH2 SKI SNCA SRC STAT3 TINF2 TP53 TP53BP2 TPX2 TYK2 USP13 USP19
